Fatal Familial Insomnia
Homo sapiens, DisGeNET, all sources

UMLS: C0206042
Class: Disease or Syndrome

Score 0.3 or more (1):
PRNP

Score below 0.1, mostly text-mined (24):
- C4BPA (complement component 4 binding protein alpha)
- GLS (glutaminase)
- PRDX2 (peroxiredoxin 2)
- ABCB6 (ATP binding cassette subfamily B member 6 (LAN blood group))
- CARD14 (caspase recruitment domain family member 14)
- AQP1 (aquaporin 1 (Colton blood group))
- TSPO (translocator protein)
- CHI3L1 (chitinase 3 like 1)
- CSNK2A2 (casein kinase 2 alpha 2)
- GFAP (glial fibrillary acidic protein)
- GH1 (growth hormone 1)
- MDH1 (malate dehydrogenase 1)
- MT-CO2 (mitochondrially encoded cytochrome c oxidase II)
- NDUFB8 (NADH:ubiquinone oxidoreductase subunit B8)
- PRL (prolactin)
- RASA2 (RAS p21 protein activator 2)
- RYR2 (ryanodine receptor 2)
- SDHB (succinate dehydrogenase complex iron sulfur subunit B)
- UQCRC2 (ubiquinol-cytochrome c reductase core protein 2)
- RIPK3 (receptor interacting serine/threonine kinase 3)
- MPRIP (myosin phosphatase Rho interacting protein)
- MLKL (mixed lineage kinase domain like pseudokinase)
- ZBTB38 (zinc finger and BTB domain containing 38)
- MIR146A (microRNA 146a)
